Organism: Homo sapiens
Source: UniBind robust binding sites (part 2 of 4)
Method: ChIP-seq peaks with a well-placed motif match, within 1000 bases of a transcription start site; from most of the collection's experiments

Genes with a site, most supported first, continued:
ENSG00000288917, TPGS2, KIAA1328, SETBP1, SETBP1-DT, ATP5F1A, TXNL1, WDR7, NARS1, ATP8B1-AS1, MALT1, MALT1-AS1, AC064801.1, PHLPP1, SERPINB8, LOC105372165, RTTN, LOC105372180, RBFA, AC090360.1, TPGS1, ENSG00000266933, BSG, RNF126, AC004528.1,
GPX4, STK11, CIRBP-AS1, NDUFS7, DAZAP1, RPS15, AC012615.1, CSNK1G2, IZUMO4, MOB3A, AP3D1, DOT1L-AS1, SPPL2B, LSM7, TIMM13, SLC39A3, ENSG00000267001, SGTA, THOP1, DOHH, FZR1, CACTIN, APBA3, MRPL54, DAPK3,
PIAS4, MIR7-3HG, MIR7-3, SAFB2, SAFB, DUS3L, RFX2, CLPP, AC011491.3, SLC25A23, TRIP10, SH2D3A, PNPLA6, FCER2, EVI5L, CD320, ENSG00000167774, RPS28, NDUFA7, ZNF559, ZNF559-ZNF177, ZNF266, ENSG00000287275, ZNF121, ZNF561,
ZNF561-AS1, UBL5, RAVER1, AC114271.1, CDC37, MIR1181, QTRT1, TMED1, C19orf38, YIPF2, TIMM29, LDLR, ENSG00000267174, SWSAP1, AC024575.1, ELOF1, ZNF627, ENSG00000289985, ZNF799, ENSG00000268744, ZNF443, ENSG00000268870, ENSG00000196826, ZNF564, DHPS,
ENSG00000285589, FBXW9, TRIR, HOOK2, RNASEH2A, SYCE2, CALR, TRMT1, MRI1, IL27RA, AC022098.2, GIPC1, DNAJB1, ADGRE3, ZNF333, RAB8A, EPS15L1, ENSG00000289330, C19orf44, CALR3, MED26, ENSG00000141979, HAUS8, BABAM1, ENSG00000269307,
FCHO1, JUND, MIR3188, UBA52, KLHL26, TMEM161A, SUGP1, MAU2, ZNF14, ZNF737, ZNF493, ENSG00000269107, ENSG00000283201, AC092329.4, ZNF675, ZNF254, AC007795.1, UQCRFS1, UQCRFS1-DT, POP4, C19orf12, ENSG00000289030, ENSG00000289378, U62631.1, KMT2B,
LIN37, SDHAF1, ZNF146, ZNF565, ZNF566, ZNF566-AS1, ZNF461, ZNF345, ENSG00000291239, ZNF829, ZNF568, ZNF420, AC010632.1, ZNF383, ZNF781, HNRNPL, PAF1, MED29, ZFP36, TIMM50, EID2, PSMC4, TTC9B, SERTAD3, SERTAD3-AS1,
ENSG00000171570, HNRNPUL1, CCDC97, LOC105372401, TMEM91, RPS19, ZNF575, XRCC1, PINLYP, ZNF283, ZNF222, ENSG00000267022, ENSG00000267144, ZNF284, ZNF234, ENSG00000289428, ZNF226, AC138470.2, ZNF227, TOMM40, ENSG00000267282, AC005757.1, FOSB, ERCC1, CALM3,
PPP5D1P, ENSG00000279161, LOC124904731, NAPA, AC011466.1, ODAD1, KDELR1, DBP, SEC1P, FTL, SNRNP70, ALDH16A1, RPL13A, RPS11, PRRG2, NOSIP, BCL2L12, IRF3, PRMT1, IL4I1, VRK3, ZNF473, JOSD2, ENSG00000269388, LINC01530,
ZNF480, AC010320.3, ZNF83, LOC122539214, ZNF160, ZNF765, ZNF331, CNOT3, RPS9, AC245052.1, LENG8, LENG8-AS1, PPP1R12C, AC010327.8, ZNF580, U2AF2, EPN1, AC008735.2, ZNF582, ZNF582-DT, ZNF583, ZNF805, ZNF304, AC005261.2, ZNF547,
TRAPPC2B, ENSG00000268133, ZNF772, ENSG00000268163, ENSG00000268266, ZNF419, ENSG00000268107, ZNF549, ZNF550, ZNF134, ZNF551, ENSG00000269026, ZNF552, ZNF814, ZNF606, ZNF606-AS1, ZNF544, ENSG00000283515, ZNF497, ENSG00000252211, ENSG00000268230, ENSG00000269054, ZNF584, ENSG00000232098, ZNF324B,
ZNF324, ZNF446, AC012313.7, ZBTB45, TRIM28, RN7SL525P, CHMP2A, SH3YL1, ACP1, TMEM18, TMEM18-DT, EIPR1, TRAPPC12, RPS7, LOC124907726, RSAD2, CMPK2, ENSG00000236008, ID2-AS1, DDX1, SMC6, GEN1, RDH14, TTC32, ENSG00000271991,
LAPTM4A, ENSG00000223734, HS1BP3, LDAH, UBXN2A, SF3B6, FAM228B, NCOA1, CENPO, PTRHD1, KHK, PREB, SLC5A6, ATRAID, MPV17, IFT172, TRMT61B, SPAST, RASGRP3, SOS1, ENSG00000227028, COX7A2L, AC010883.1, PRKCE, MSH2,
PPP1R21, ENSG00000272663, ERLEC1, ENSG00000115239, LOC124900537, PUS10, PEX13, CCT4, EHBP1, UGP2, ENSG00000289943, CEP68, LINC02245, RAB1A, ETAA1, LINC01829, PPP3R1, LINC01816, C2orf42, PCYOX1, SNRPG, TIMCC, AC022201.2, NAGK, AC007881.3,
DGUOK, MTHFD2, MRPL53, AUP1, POLE4, TMSB10, AC022210.2, MAT2A, PARTICL, GGCX, VAMP8, RNU1-38P, IMMT, AC009309.1, KDM3A, CD8A, ENSG00000233850, ENSG00000288960, ENSG00000287362, ZNF514, ZNF2, ENSG00000289685, SNRNP200, KANSL3, ANKRD39,
ZAP70, YWHAQP5, LINC02611, TSGA10, LIPT1, ENSG00000273155, REV1, PDCL3, ENSG00000226034, CNOT11, RFX8, LIMS1, NPHP1, AC017002.6, POLR1B, PTPN4, TMEM185B, CLASP1, NIFK-AS1, NIFK, SFT2D3, VMA22, IMP4, MGAT5, MCM6,
DARS1, DARS1-AS1, CXCR4, ZEB2-AS1, ENSG00000275372, ARL6IP6, PRPF40A, RPRM, LY75, LY75-CD302, METTL5, GORASP2, HAT1, CDCA7, SP3, ENSG00000289296, ATF2, MIR933, AC096649.1, LNPK, MTX2, HNRNPA3, AC079305.3, MIR4444-1, CWC22,
DNAJC10, NCKAP1, ASNSD1, ASDURF, ENSG00000286165, HIBCH, NEMP2, NEMP2-DT, NAB1, AC006460.2, STAT1, CCDC150, ENSG00000282836, COQ10B, TYW5, MAIP1, NIF3L1, PPIL3, CFLAR, FAM117B, CARF, WDR12, NBEAL1, ABI2, NDUFS1,
EEF1B2, METTL21A, LANCL1, SPAG16, ENSG00000196096, XRCC5, SMARCAL1, ENSG00000235042, ENSG00000233143, ARPC2, AAMP, PNKD, CTDSP1, AC021016.3, USP37, CNOT9, NHEJ1, STK16, GLB1L, GMPPA, AC053503.5, CHPF, TMEM198, MFF, MFF-DT,
PSMD1, PTMA, EIF4E2, TIGD1, MIR5001, DGKD, COPS8, COPS8-DT, SCLY, ILKAP, PER2, ENSG00000283635, HDAC4, HDAC4-AS1, COPS9, CAPN10, CAPN10-DT, MTERF4, ENSG00000289253, THAP4, SOX12, PSMF1, AL110114.1, SDCBP2, SDCBP2-AS1,
FKBP1A, ENSG00000274322, MIR6869, ENSG00000234282, NOP56, MIR1292, MRPS26, UBOX5, FASTKD5, TMEM230, PCNA, CDS2, ENSG00000233578, TRMT6, MCM8, ENSG00000286235, CRLS1, MCM8-AS1, SLX4IP, SNRPB2, AL034428.1, RRBP1, DZANK1, POLR3F, SMIM26,
ENSG00000284776, NAA20, CFAP61, CRNKL1, XRN2, AL117332.1, NXT1, ENSG00000234832, LINC01431, GZF1, ACSS1, GINS1, ENSG00000175170, COX4I2, TPX2, ENSG00000289492, PDRG1, LOC101929698, NOL4L, CDK5RAP1, ENSG00000288878, CBFA2T2, ZNF341, LOC124904890, CHMP4B,
ZNF341-AS1, RALY, RALY-AS1, TRPC4AP, CPNE1, RBM12, ROMO1, NFS1, RBM39, ENSG00000289872, AL035420.1, NORAD, DLGAP4, TGIF2, TGIF2-RAB5IF, SLA2, MANBAL, SNHG17, RN7SL116P, TOP1, SERINC3, STK4, STK4-DT, RBPJL, PIGT,
NCOA5, ENSG00000289848, CSE1L, CSE1L-DT, STAU1, ZNFX1, ZFAS1, SNORD12C, ENSG00000274760, ENSG00000277830, ADNP-AS1, RTF2, VAPB, STX16, STX16-NPEPL1, LSM14B, ENSG00000289236, MTG2, ENSG00000289537, ENSG00000272259, RTEL1-TNFRSF6B, RTEL1, TCEA2, HSPA13, MIR155,
USP16, AF129075.2, CCT8, ATP5PO, CHAF1B, TTC3, PIGP, VPS26C, AP001412.1, TRAPPC10, PTTG1IP, ENSG00000289009, ITGB2, SLX9, LINC01547, MCM3AP, YBEY, HDHD5, HDHD5-AS1, BID, ENSG00000260924, ENSG00000289481, AC006547.2, DGCR6L, AC007663.3,
MED15, SNAP29, PI4KA, PPIL2, MAPK1, TOP3B, IGLV8-61, IGLV6-57, CRYBB2P1, TFIP11, TFIP11-DT, TPST2, Z95115.2, AP1B1, ENSG00000290778, SF3A1, CCDC157, PES1, LIMK2, MCM5, EIF3D, MPST, IL2RB, GGA1, MIR658,
EIF3L, TOMM22, ENSG00000228274, ATF4, SLC25A17, ST13, XPNPEP3, L3MBTL2, POLR3H, SNU13, C22orf46P, CYB5R3, PACSIN2, MCAT, SAMM50, NUP50, NUP50-DT, LOC124905134, GRAMD4, LOC105377205, ZBED4, ALG12, CRELD2, NCAPH2, LMF2,
SYCE3, SETMAR, BHLHE40, RAD18, THUMPD3, AC026191.1, SETD5, IL17RE, EMC3, ENSG00000291224, FANCD2, ENSG00000291078, ATG7, VGLL4, XPC, LSM3, CCDC174, NR2C2, FGD5-AS1, MRPS25, EAF1, METTL6, DPH3, OXNAD1, RPL15,
NKIRAS1, EOMES, CMC1, PDCD6IP, PDCD6IP-DT, ACVR2B, RPSA, EIF1B, ENTPD3-AS1, RPL14, ULK4, SEC22C, NKTR, TCAIM, AC104187.1, ENSG00000186448, ENSG00000233509, ENSG00000232455, PTPN23, PTPN23-DT, SMARCC1, CDC25A, ZNF589, SHISA5, PFKFB4,
NCKIPSD, WDR6, DALRD3, CCDC71, USP4, RHOA, TCTA, ENSG00000290318, BSN, BSN-DT, RNF123, RBM5, MIR5787, GNAI2, RAD54L2, ABHD14B, ENSG00000272762, TLR9, WDR82, UQCC5, GNL3, PBRM1, GLT8D1, SPCS1, MIR8064,
APPL1, DENND6A, DENND6A-DT, DNASE1L3, RPP14, HTD2, PXK, CGGBP1, C3orf38, ARL6, ENSG00000184220, TFG, TRMT10C, ZBTB11, ZBTB11-AS1, CEP97, NFKBIZ, NECTIN3, ENSG00000242242, SLC35A5, ATG3, RMP64, NEPRO-AS1, ATP6V1A, NAA50,
QTRT2, CCDC191, AC093010.2, ARHGAP31-AS1, WDR5B, ENSG00000242531, WDR5B-DT, SEC22A, ZNF148, ENSG00000289324, RAB7A, AC112484.3, ENSG00000290242, ACAD9, ACAD9-DT, TMCC1, TMCC1-DT, MRPL3, LOC105374114, CPNE4, SRPRB, AC080128.2, ANAPC13, CEP63, ENSG00000288700,
ARMC8, MRPS22, SLC25A36, RASA2, DIPK2A, PLSCR1, COMMD2, RNF13, TSC22D2, EIF2A, RAP2B, AC117394.2, ENSG00000289885, GMPS, LINC00881, ENSG00000289409, AC092944.1, GFM1, IFT80, SMC4, KPNA4, KRT8P12, ENSG00000260572, PPM1L, PDCD10,
SERPINI1, FNDC3B, ZMAT3, NDUFB5, MRPL47, ENSG00000288698, TTC14, TTC14-DT, DNAJC19, ABCC5, EIF2B5, ENSG00000272721, ABCF3, PSMD2, ETV5, DNAJB11, TBCCD1, AC112907.1, LOC102724877, ENSG00000231770, LOC124909475, PPP1R2, AC069213.1, ENSG00000260261, DYNLT2B,
TM4SF19-AS1, ENSG00000272741, FBXO45, WDR53, PIGX, CEP19, PIGZ, LRCH3, DRC9, LMLN, UVSSA, NELFA, RNF4, RGS12, STX18, STX18-AS1, MRFAP1, MRFAP1L2, LINC02482, TADA2B, CFAP184, ABLIM2, ENSG00000290015, ACOX3, WDR1,
ENSG00000289865, BOD1L1, MIR5091, ZBED11, ENSG00000288606, NCAPG, DCAF16, DHX15, TBC1D19, TLR1, KLHL5, ENSG00000205794, RHOH, LINC02265, SLC30A9, NFXL1, DCUN1D4, CLOCK, ENSG00000272969, PAICS, PPAT, NOA1, MTHFD2L, AC093677.2, RCHY1,
THAP6, ART3, NUP54, ENSG00000286074, SCARB2, FAM47E, MRPL1, COQ2, SMARCAD1, SMARCAD1-DT, PDLIM5, UBE2D3, ENSG00000246560, LEF1-AS1, RPL34, RPL34-DT, OSTC, CASP6, GAR1, GAR1-DT, ANK2, CAMK2D, SEC24D, MAD2L1, ENSG00000250938,
AFG2A, NUDT6, SPRY1, ANKRD50, PLK4, NOCT, NDUFC1, NAA15, RAB33B, RAB33B-AS1, HHIP, HHIP-AS1, TMEM184C, ENSG00000251298, TRIM2, ENSG00000288637, MSMO1, HMGB2, ENSG00000288728, SAP30, AGA, LINC02363, IRF2, IRF2-DT, AC099343.4,
CENPU, CYP4V2, FLJ38576, FAT1, SLC9A3-OT1, ENSG00000225138, ENSG00000188002, SDHAP3, MRPL36, NSUN2, SRD5A1, TENT4A, MARCHF6-DT, OTULIN, OTULIN-DT, C5orf22, DROSHA, GOLPH3, ENSG00000272086, IL7R, NIPBL, NIPBL-DT, C9, PTGER4, ENSG00000289540,
RPL37, AC008875.3, ENSG00000286656, ENSG00000289206, ANXA2R-AS1, HMGCS1, PELO-AS1, MTREX, DHX29, ENSG00000248727, GPBP1, ENSG00000289152, DEPDC1B, ENSG00000287434, ENSG00000288643, DIMT1, SREK1IP1, CWC27, SREK1, AC025442.1, CCNB1, MRPS27, HEXB, AGGF1, ENSG00000285000,
WDR41, HOMER1, MSH3, DHFR, ZCCHC9, CKMT2-AS1, ATG10, RPS23, FTH1P9, CCNH, ENSG00000285190, MEF2C, ARRDC3, ARB2A, ARB2A-DT, RHOBTB3, LNPEP, AC009126.1, GIN1, PPIP5K2, EFNA5, TMEM232, APC, TRIM36, COMMD10,
ENSG00000271918, SEMA6A, CEP120, PHAX, RAPGEF6, RAD50, JADE2, DDX46, MACROH2A1, AC026691.1, BRD8, KIF20A, ENSG00000120709, CDC25C, HSPA9, ENSG00000280987, SNHG4, SPATA24, PURA, ENSG00000288892, ARHGAP26, NR3C1, ENSG00000249881, LARS1, TCERG1,
CSNK1A1, DCTN4, ENSG00000289970, CLINT1, PWWP2A, HMMR, NUDCD2, LCP2, LINC01366, BOD1, NHP2, ENSG00000289726, CLK4, ZNF879, CANX, SQSTM1, MGAT1, ENSG00000280161, LINC01962, RACK1, RIPK1, PSMG4, LY86, EEF1E1, LOC105374910,
ENSG00000265818, PAK1IP1, C6orf52, PHACTR1, MCUR1, ENSG00000285639, JARID2, ENSG00000271888, DTNBP1, E2F3, ENSG00000289981, ENSG00000260455, ALDH5A1, TDP2, ACOT13, ENSG00000288851, GMNN, RIPOR2, LOC105374981, H3C1, H3C2, H1-2, H4C3, ENSG00000291336, H2AC6,
H1-4, ENSG00000291338, H2BC5, ENSG00000289117, H2BC6, H3C4, H1-3, HMGN4, ABT1, H2BC11, H2AC11, H4C9, ENSG00000290032, MIR3143, H1-5, H2BC17, H2AC17, ZNF165, AL121944.1, POLR1H, POLR1HASP, ENSG00000278773, PRRC2A, ENSG00000289375, SNORD48,
SNHG32, SKIC2, NELFE, TAP1, PSMB9, MIR219A1, HCG25, ENSG00000289975, VPS52, RPS18, HMGA1, DEF6, RPL10A, CDKN1A, C6orf89, CMTR1, NFYA, TOMM6, USP49, CCND3, TAF8, UBR2, CNPY3, ENSG00000287825, KLHDC3,
MEA1, CUL7, ENSG00000245261, TJAP1, MAD2L1BP, LINC03040, AARS2, ENPP4, AL035701.1, GSTA4, RN7SK, ADGRB3, FAM135A, FAM135A-AS1, SLC17A5, RPL35AP18, TTK, CYB5R4, CEP162, SNHG5, LOC124901355, ORC3, RARS2, AKIRIN2, MDN1,
MMS22L, MIR2113HG, POU3F2, HACE1, ENSG00000271099, ATG5, WASF1, CDK19, AMD1, TRAF3IP2, TUBE1, FAM229B, LINC02541, DSE, TSPYL4, TRAPPC3L, CALHM5, CENPW, ARHGAP18, EPB41L2, RPS12, SLC18B1, TBPL1, LOC128092253, HBS1L,
LOC124901405, TNFAIP3, ENSG00000237499, REPS1, LOC102723690, CITED2, HIVEP2, AIG1, PEX3, ADAT2, RNA5SP221, STX11, UTRN, SHPRH, KATNA1, LATS1, LOC645967, NUP43, PLEKHG1, TFB1M, TMEM242, ENSG00000271040, ZDHHC14, AL117344.2, TMEM181,
MRPL18, TCP1, ENSG00000231654, PSMB1, TBP, PDCD2, INTS1, MAD1L1, AP5Z1, WIPI2, TNRC18, ENSG00000290091, FBXL18, ACTB, RPA3, UMAD1, ENSG00000283549, ENSG00000233108, ARL4A, SNX13, ENSG00000279048, TOMM7, ENSG00000286703, ENSG00000289109, TRA2A,
PLEKHA8, NOD1, ENSG00000196295, LSM5, AVL9, KBTBD2, HERPUD2, HERPUD2-AS1, EEPD1, ANLN, MATCAP2, SFRP4, C7orf25, YKT6, NUDCD3, H2AZ2, H2AZ2-DT, PURB, AC004854.2, CCM2, HUS1, LINC00174, LINC03011, KCTD7, ENSG00000284461,
ENSG00000289015, RABGEF1, AC027644.3, SBDS, POM121, AC211476.2, BUD23, DNAJC30, RFC2, GTF2I, PTPN12, DMTF1, DMTF1-AS1, ABCB4, DBF4, SLC25A40, MTERF1, LOC112267986, TFPI2, ENSG00000234695, SDHAF3, LMTK2, TRRAP, ARPC1B, PTCD1,
CPSF4, ATP5MF, ATP5MF-PTCD1, ZSCAN21, MCM7, AP4M1, TRAPPC14, ZCWPW1, TSC22D4, NYAP1, AC092849.3, SRRT, AP1S1, IFT22, FAM185A, AC105052.5, PMPCB, DNAJC2, PSMC2, ENSG00000228393, NAMPT, NAMPT-AS1, HBP1, BCAP29, AC004839.2,
DLD, PNPLA8, DOCK4, ZNF277, LSM8, KCND2, ING3, IQUB, POT1, ENSG00000224897, MIR129-1, TNPO3, TPI1P2, AHCYL2, MKLN1, EXOC4, CYREN, AC083862.3, AGK, AGK-DT, SSBP1, WEE2-AS1, GSTK1, EZH2, RNY3,
ZNF777, KRABD3, ZNF862, ENSG00000188707, NOS3, FASTK, XRCC2, LOC124901789, DNAJB6, LOC105375614, NCAPG2, DYNC2I1, ERI1, MTMR9, AF131216.4, PCM1, ASAH1, ENSG00000245281, NUDT18, CCAR2, R3HCC1, EPHX2, MIR4287, INTS9, HMBOX1,
MAK16, TTI2, SNORD13, ASH2L, KAT6A, AP3M2, POLB, VDAC3, SLC20A2, SMIM19, UBE2V2, PCMTD1, ENSG00000228801, RB1CC1, ENSG00000288818, MRPL15, ARMC1, MYBL1, CSPP1, COPS5, ELOC, RMDN1, DECR1, OTUD6B, OTUD6B-AS1,
DPY19L4, PLEKHF2, STK3, POLR2K, RNF19A, ANKRD46, ENSG00000253633, KLF10, AP003471.1, EMC2, EBAG9, EBAG9UORF, EIF3H, UTP23, RAD21, RAD21-AS1, MIR3610, DSCC1, ZHX2, AC016405.2, ENSG00000272384, DERL1, TBC1D31, C8orf76, ATAD2,
RNF139, RNF139-DT, TRIB1, CASC11, MYC, LOC124902022, EFR3A, PHF20L1, SLA, CHRAC1, JRK, THEM6, LNCOC1, AC108002.1, MINCR, TOP1MT, RHPN1, RHPN1-AS1, MAFA, CPSF1, AC233992.3, PPP1R16A, ZNF517, C8orf33, RFX3,
ENSG00000232104, ENSG00000288963, AL354707.1, DMAC1, SNAPC3, HAUS6, RPS6, MTAP, ENSG00000264545, CDKN2A, RIGI, APTX, DNAJA1, SUGT1P1, DCAF12, DNAI1, FAM219A, FANCG, HINT2, TOMM5, ENSG00000256966, SLC25A51, TJP2, ZFAND5, ENSG00000288865,
PCSK5, TLE1, TLE1-DT, IDNK, NAA35, TUT7, DAPK1, ENSG00000289123, AUH, CENPP, NOL8, NINJ1, ENSG00000158169, AL161729.2, ZNF510, TDRD7, AL512590.3, ANP32B, SEC61B, ALG2, ERP44, INVS, ZNF189, MRPL50, ELP1,
ABITRAM, TMEM245, FKBP15, SLC31A1, WDR31, ALAD, AKNA, TMEM268, CDK5RAP2, PSMD5, C5, MIR181A2HG, RPL35, ARPC5L, GOLGA1, ZNF79, TOR2A, TRUB2, COQ4, SPOUT1, LRRC8A, KYAT1, UBE2V1P4, C9orf78, USP20,
ENSG00000224988, ENSG00000288924, NUP214, AL358781.1, SETX, GTF3C5, LOC105376306, SURF6, SLC2A6, RNU6ATAC, TMEM250, SNAPC4, RABL6, TMEM203, NDOR1, DPH7, TBL1X, HCCS, HCCS-DT, ENSG00000282840, TCEANC, OFD1, TRAPPC2, CLTRN, ENSG00000285602,
CA5BP1, ZRSR2, AP1S2, SCML1, PPEF1, BCLAF3, MBTPS2, CXorf58, APOO, KLHL15, ZFX, ZFX-AS1, GK, ENSG00000277876, DDX3X, CDK16, FTSJ1, RBM3, HDAC6, ENSG00000279155, RNU6-722P, WDR45, TSPYL2, KANTR, AL591212.1,
SMC1A, RIBC1, LINC01278, KIF4A, PDZD11, SNX12, UPRT, ZDHHC15, MIR384, BRWD3, LOC124905202, CHM, CENPI, BTK, TCEAL8, MORF4L2, ENSG00000231154, SLC25A53, FAM199X, RADX, PSMD10, ATG4A, UPF3B, ENSG00000101883, NKAPP1,
STAG2, ENSG00000232412, UTP14A, AIFM1, AL139234.1, ENOX2, STK26, PABIR3, EOLA1-DT, MTMR1, ARHGAP4, RPL10, AC245140.2, FUNDC2, VBP1, RPS4Y1, AC006040.1, ZFY, TMSB4Y, ENSG00000290853, ENSG00000272438, SDF4, B3GALT6, ACAP3, PUSL1,
INTS11, CPTP, MXRA8, AURKAIP1, ANKRD65, ATAD3A, SSU72, SSU72-AS1, CDK11B, FO704657.1, ENSG00000269737, CDK11A, ENSG00000227775, AL139246.1, AL139246.4, TNFRSF14, ENSG00000238164, CEP104, DFFB, NPHP4, RPL22, ACOT7, AL031848.2, TNFRSF25, NOL9,
TAS1R1, ZBTB48, PHF13, KLHL21, PER3, SLC25A33, PIK3CD-AS1, PIK3CD, KIF1B, CENPS, CENPS-CORT, AL139424.1, AL139423.2, TARDBP, EXOSC10, ENSG00000230337, FBXO44, MAD2L2, NPPB, KIAA2013, MFN2, AL096840.2, VPS13D, LOC124900446, PRDM2,
KAZN, CASP9, PLEKHM2, ENSG00000224321, AL355994.3, CPLANE2, NECAP2, ENSG00000186301, CROCCP2, PADI2, UBR4, EMC1-AS1, MRTO4, EMC1, MICOS10, OTUD3, PINK1, MIR6084, DDOST, ECE1, LINC00339, LINC01635, ENSG00000289694, CDC42, KDM1A,
TEX46, MDS2, LOC107984928, ELOA, GRHL3, STPG1, NIPAL3, RCAN3, ENSG00000229162, ENSG00000285823, SYF2, AL031432.4, MTFR1L, AL020996.1, AUNIP, AL033528.2, STMN1, PDIK1L, ZNF593, C1orf232, CEP85, UBXN11, PIGV, GPN2, NUDC,
SLC9A1, WDTC1, ENSG00000224311, GPR3, FGR, FAM76A, AL020997.5, RPA2, ENSG00000289576, PTAFR, ENSG00000270605, AL353622.2, SNHG3, SNHG12, SNORA16A, MECR, PTPRU, LINC01778, SNRNP40, ZCCHC17, ENSG00000284543, PEF1, ENSG00000235790, AC114488.3, COL16A1,
AL354919.2, TMEM39B, AL445248.1, KPNA6, MARCKSL1, AL109945.1, S100PBP, YARS1, AK2, AL513327.3, ZSCAN20, SMIM12, TMEM35B, ENSG00000284773, SFPQ, TFAP2E-AS1, AGO1, AGO3, ADPRS, TRAPPC3, MAP7D1, MRPS15, ZC3H12A, LITATS1, AIRIM,
INPP5B, UTP11, MYCBP, MACF1, PABPC4, PPIE, TRIT1, MFSD2A, RLF, SMAP2, ZFP69, EXO5, ENSG00000238287, ENSG00000272145, AC119677.1, FOXJ3, ZMYND12, PPCS, CCDC30, YBX1, ENSG00000285728, P3H1, C1orf50, ENSG00000283580, ZNF691,
ZNF691-DT, ATP6V0CP4, MED8, SZT2, ARTN, ENSG00000226804, RPS8, SNORD46, AL592166.1, SNORD55, BTBD19, ENSG00000290041, LINC01144, TOE1, MUTYH, AKR1A1, GPBP1L1, PIK3R3, ENSG00000227857, LRRC41, UQCRH, FOXD2, BEND5, DMRTA2, AL049637.2,
RNF11, CC2D1B, AL513218.2, ENSG00000224680, TUT4, CPT2, CZIB, CZIB-DT, NDC1, YIPF1, IFT25, LRRC42, TCEANC2, TMEM59, MIR4781, ENSG00000225632, SSBP3, PARS2, USP24, OMA1, AL035411.3, TACSTD2, JUN, LOC101926907, ENSG00000290013,
FGGY, HSD52, TM2D1, DOCK7, DOCK7-DT, ALG6, JAK1, ENSG00000288804, LEPR, LEPROT, DNAI4, ENSG00000289394, SLC35D1, ENSG00000238139, GADD45A, ANKRD13C-DT, CTH, LRRIQ3, FPGT, FPGT-TNNI3K, CRYZ, TYW3, PIGK, ENSG00000289212, USP33,
MIGA1, RNA5SP21, DNAJB4, AC103591.3, PRKACB, ENSG00000271576, RPF1, SPATA1, GNG5, MCOLN2, DNAI3, BCL10, ENSG00000223653, ZNHIT6, SH3GLB1, CLCA4-AS1, HS2ST1, SELENOF, LOC100421468, LOC100421465, GTF2B, GBP4, AC099063.4, AC099063.1, GBP6,
LOC128092251, ENSG00000229201, CDC7, LOC124904219, ALG14, FRRS1, AGL, DBT, ENSG00000230287, DPH5, DPH5-DT, HENMT1, AL160171.1, WDR47, CFAP276, SARS1, CELSR2, ATXN7L2, GNAI3, ENSG00000290117, GSTM4, LAMTOR5, LAMTOR5-AS1, CD53, DENND2D,
WDR77, ATP5PB, RAP1A, PTPN22, HIPK1, HIPK1-AS1, DENND2C, NRAS, SIKE1, VANGL1, SLC22A15, MAB21L3, ATP1A1, ATP1A1-AS1, AL390066.1, CD101, TTF2, CD101-AS1, MAN1A2, TENT5C, RNA5SP56, LOC105378933, AL139420.2, RNVU1-15, ENSG00000233586,
AC246785.3, ENSG00000290121, RNVU1-2A, RNVU1-31, NUDT17, LIX1L, RNVU1-8, PRKAB2, ENSG00000180867, BCL9, RNVU1-7, H2AC21, SF3B4, OTUD7B, VPS45, ENSG00000285184, RNU2-17P, APH1A, C1orf54, PRPF3, RN7SL473P, RN7SL600P, C1orf56, CDC42SE1, MLLT11,
PIP5K1A, PI4KB, AL391069.3, IVL, ENSG00000289062, S100A4, S100A2, CHTOP, ENSG00000271853, AL162258.2, INTS3, DENND4B, ENSG00000289935, CRTC2, SLC39A1, AL358472.4, RPS27, UBAP2L, LTAP1, ATP8B2, IL6R-AS1, UBE2Q1, PYGO2, ENSG00000271380, EFNA4,
EFNA4-EFNA3, TRIM46, KRTCAP2, GBA1, ENTREP3, SCAMP3, CLK2, RUSC1, RUSC1-AS1, ASH1L, MSTO1, ASH1L-AS1, DAP3, YY1AP1, RIT1, RXFP4, ARHGEF2, SEMA4A, PMF1, PMF1-BGLAP, GLMP, AL139130.1, MEF2D, IQGAP3, GPATCH4,
BCAN-AS2, CD1B, OR10R3P, AIM2, FCRL6, PIGM, PEX19, COPA, NCSTN, VANGL2, SLAMF1, CD48, SLAMF7, CD244, TSTD1, ENSG00000270149, UFC1, USP21, AL590714.1, PPOX, ENSG00000290115, FCER1G, SDHC, ENSG00000289141, HSPA6,
RN7SL466P, DUSP12, RGS4, MGST3, TMCO1, ENSG00000224358, UCK2, DUTP6, POU2F1, ENSG00000272205, CD247, AL359962.3, CREG1, TIPRL, SFT2D2, ATP1B1, BLZF1, NME7, FIRRM, METTL18, AL162399.1, Z97200.1, FMO4, PRRC2C, VAMP4,
SUCO, DARS2, RABGAP1L-DT, ENSG00000213058, C1orf220, ENSG00000289432, FAM20B, TOR3A, AXDND1, IER5, ENSG00000289589, AL355482.1, GLUL, LINC01686, NCF2, ENSG00000289099, RGL1, ARPC5, TSEN15, EDEM3, SWT1, TRMT1L, ENSG00000228238, RGS1, LOC107985241,
ENSG00000213046, DENND1B, C1orf53, LHX9, NEK7, ENSG00000287989, AC105941.1, ZNF281, RPL34P6, KIF21B, AL358473.1, TMEM9, PHLDA3, IPO9, IPO9-AS1, PTPN7, UBE2T, PPP1R12B, ACTG1P25, ENSG00000291234, LINC01353, BTG2, BTG2-DT, PRELP, ATP2B4,
PIK3C2B, MDM4, DSTYK, TMCC2, KLHDC8A, NUCKS1, SLC41A1, ENSG00000286619, SLC26A9, ENSG00000285417, IKBKE-AS1, AC244034.2, EIF2D, IL10, FCMR, YOD1, CD55, CR1, ENSG00000289071, AL590138.1, PLXNA2, MIR205HG, TRAF3IP3, SYT14, HHAT,
TRAF5, NEK2, NEK2-DT, PPP2R5A, LINC02608, PACC1, AC092803.1, AC092803.4, FLVCR1, FLVCR1-DT, SMYD2, GPATCH2, SPATA17, BROX, AIDA, LOC105372984, TLR5, LOC124904522, SUSD4, FBXO28, DEGS1, ENSG00000289962, AL117348.1, SDE2, H3-3A,
ENSG00000272562, ACBD3, ITPKB-IT1, ITPKB, LOC124904530, ZNF678, JMJD4, SNAP47, C1orf35, GUK1, RAB4A, RAB4A-AS1, NUP133, ENSG00000223635, GALNT2, TRIM67-AS1, EGLN1, TSNAX, TSNAX-DT, TSNAX-DISC1, ENSG00000287856, RNU6-1211P, MAP10, NTPCR, RNU4-77P,
TARBP1, AL160408.2, IRF2BP2, ENSG00000289377, LNCATV, AL732292.2, LOC124904559, LGALS8, LGALS8-AS1, HEATR1, MIR4428, EXO1, ENSG00000288723, SDCCAG8, CEP170, AKT3, ENSG00000225401, DESI2, HNRNPU, BX323046.1, SCCPDH, ZNF669, ENSG00000227671, ENSG00000290683, ZNF496,
SH3BP5L, MIR3124, ZNF672, ZNF692, ZNF692-DT, PGBD2, ZMYND11, ENSG00000229672, AL513303.1, TASOR2, RBM17, PRKCQ, PRKCQ-AS1, LOC105376387, SFMBT2, LINC02642, KIN, ATP5F1C, TAF3, USP6NL, USP6NL-AS1, DHTKD1, SEC61A2, CDC123, NUDT5,
CAMK1D, ENSG00000289395, SEPHS1, ENSG00000289585, PRPF18, MEIG1, RPP38, RPP38-DT, TRDMT1, VIM, ST8SIA6-AS1, CACNB2, NSUN6, DNAJC1, ENSG00000279631, AL158211.3, AL513128.3, OTUD1, AL512603.2, PRTFDC1, ENSG00000285859, ABI1, ANKRD26, MASTL, YME1L1,
ACBD5, AL160291.1, RAB18, WAC, ENSG00000254635, BAMBI, LOC105376478, AL359546.1, ENSG00000289412, ARHGAP12, CCDC7, ENSG00000286409, ITGB1, ITGB1-DT, PARD3, ENSG00000226386, AL392046.1, ZNF33A, ENSG00000290535, SEPTIN7P9, BMS1, CSGALNACT2, CSGALNACT2-DT, ENSG00000230555, ZNF487,
RASSF4, TMEM72-AS1, AL353801.3, MARCHF8, PARGP1, TIMM23, NCOA4, BMS1P1, ENSG00000289299, C10orf71, AC069079.1, PCDH15, ZWINT, LOC124902546, CISD1, UBE2D1, CCDC6, ADO, REEP3, AC022387.2, HERC4, DNA2, SLC25A16, KIFBP, SRGN,
VPS26A, SUPV3L1, TACR2, ENSG00000224222, TYSND1, PPA1, PRF1, SGPL1, ENSG00000289738, LINC02622, UNC5B, ENSG00000288559, CFAP70, USP54, AC073389.1, SEC24C, LOC124902453, CHCHD1, ENSG00000288823, CAMK2G, VCL, SAMD8, VDAC2, PPIF, TMEM254,
ENSG00000230091, ANXA11, PRXL2A, TSPAN14, SH2D4B, GPR15LG, RGR, CCSER2, AL844892.2, RNU1-19P, ENSG00000271880, ENSG00000272734, AL136982.7, LOC105378415, STAMBPL1, FAS, ACTA2, ENSG00000275693, IFIT3, TNKS2, TNKS2-DT, HHEX, CEP55, FRA10AC1, AL157396.1,
NOC3L, HELLS, LCOR, SLIT1, ARHGAP19, ARHGAP19-SLIT1, RRP12, PGAM1, MMS19, UBTD1, AVPI1, R3HCC1L, SLC25A28, ENSG00000260475, ERLIN1, CWF19L1, HIF1AN, LZTS2, SFXN3, PDZD7, BTRC, FBXW4, AC010789.2, KCNIP2, LDB1,
NOLC1, GBF1, FBXL15, SLC68A1, TRIM8, ENSG00000272933, ARL3, SFXN2, ENSG00000166272, AS3MT, PCGF6, PDCD11, ATP5MK, SH3PXD2A-AS1, STN1, RN7SL524P, GSTO2, MIR4482, SORCS1, LOC105378482, SHOC2, BBIP1, GPAM, FHIP2A, CACUL1,
DENND10, PRDX3, WDR11, WDR11-DT, ATE1, ENSG00000226864, PLEKHA1, C10orf120, FAM24B, C10orf88B, IKZF5, ACADSB, OAT, BCCIP, UROS, GLRX3, AL162274.1, INPP5A, TUBGCP2, ZNF511, ZNF511-PRAP1, CYP2E1, BET1L, MIR6743, SIRT3,
PSMD13, IFITM1, RNH1, LOC124906938, IRF7, DEAF1, TMEM80, TALDO1, GATD1, GATD1-DT, POLR2L, TSPAN4, CTSD, AC068580.1, ENSG00000250644, NAP1L4, NUP98, PGAP2, RHOG, TRIM34, TRIM22, ARFIP2, TIMM10B, ENSG00000283977, TAF10,
SYT9-AS1, PPFIBP2, EIF3F, DENND2B, AKIP1, TMEM9B, ENSG00000254860, DENND5A, IPO7, ZNF143, ZNF143-AS1, SBF2-AS1, AMPD3, IRAG1, EIF4G2, ZBED5, ZBED5-AS1, LINC02752, KC877392.1, ENSG00000255400, AC013762.1, BMAL1, ENSG00000290083, FAR1, ENSG00000254791,
SOX6, RPS13, SERGEF, SAA2, HPS5, GTF2H1, LDHA, E2F8, PRMT3, FANCF, BBOX1, METTL15, PAX6, RCN1, EIF3M, QSER1, TCP11L1, CSTF3, CSTF3-DT, CD59, ENSG00000284969, FBXO3, LINC02722, CAPRIN1, LOC101929918,
NAT10, EHF, IFTAP, RAG2, API5, TTC17, AC087276.2, ALKBH3, ENSG00000246250, C11orf96, RPL34P22, MAPK8IP1, PEX16, ATG13, HARBI1, AC021573.1, CSTPP1, MADD, SLC39A13, SLC39A13-AS1, CELF1, KBTBD4, NDUFS3, OR5M12P, BTBD18,
OR5B21, MPEG1, PATL1, MRPL16, MS4A7, MS4A14, SLC15A3, CD6, TMEM138, CYB561A3, SYT7, MYRF-AS1, TMEM258, FEN1, MIR611, FADS1, MIR1908, FTH1, ENSG00000279491, TUT1, ENSG00000255508, MTA2, ROM1, EML3, LBHD1,
UQCC3, ZBTB3, TMEM179B, AP001160.3, ZFTA, NAA40, STIP1, ENSG00000288852, ENSG00000289486, DNAJC4, ESRRA, AP003774.1, LINC02724, ENSG00000289058, NRXN2, MAP4K2, MEN1, RPS16P6, SNX15, SAC3D1, VPS51, MRPL49, FAU, SYVN1, SLC25A45,
FRMD8, FAUP4, ENSG00000289883, ENSG00000290061, LTBP3, EHBP1L1, ENSG00000289339, MAP3K11, KAT5, MUS81, EFEMP2, FIBP, DRAP1, C11orf68, GAL3ST3, KLC2, LOC124902694, RAB1B, ENSG00000254762, ENSG00000289560, RIN1, AP001107.5, MRPL11, CCS, CCDC87,
RBM4B, KDM2A, CLCF1, ENSG00000256514, AP003419.3, RPS6KB2, PTPRCAP, AIP, PITPNM1, GSTP1, NUDT8, ACY3, C11orf24, LOC105369363, TPCN2, ENSG00000260877, LINC02953, FADD, PPFIA1, ENSG00000289074, DHCR7, DHCR7-DT, FAM86C1P, ENSG00000291186, ALG1L9P,
NUMA1, LRRC51, LRTOMT, PDE2A-AS1, ATG16L2, ENSG00000285693, P2RY6, ARHGEF17-AS1, RAB6A, AP002770.1, MRPL48, DNAJB13, UCP2, AP003717.4, LOC100421622, RNF169, GDPD5, SERPINH1, THAP12, GVQW3, AP001189.4, ACER3, CLNS1A, INTS4, USP35,
KCTD21, AP003086.1, GAB2, PRCP, DDIAS, ANKRD42, ANKRD42-DT, LOC124902727, PICALM, EED, ENSG00000288809, TMEM135, RAB38, MIR3166, CTSC, LOC101929174, SLC36A4, SRP14P2, SMCO4, AP000786.1, SRSF8, ENDOD1, MIR1260B, MAML2, CEP126,
BIRC3, TMEM123, TMEM123-DT, MMP20-AS1, DCUN1D5, GUCY1A2, CUL5, AP003307.1, ACAT1, AP002433.1, NPAT, ATM, DDX10, ENSG00000289465, FDX1, ENSG00000270202, LOC100132078, AP002008.1, ALG9, CFAP68, FDXACB1, ENSG00000258529, CRYAB, DLAT, AP003100.2,
DRD2, LINC02703, ZPR1, SIK3, AP000936.1, PCSK7, RNF214, AP000757.2, JAML, KMT2A, AP001267.2, TMEM25, TTC36-AS1, IFT46, COX7CP3, RN7SL688P, CENATAC, ENSG00000255121, HYOU1, HINFP, ENSG00000254590, OAF, SC5D, SORL1, UBASH3B

Transcription factor: RBPJ (recombination signal binding protein for immunoglobulin kappa J region)
